Organism: Caenorhabditis elegans
Source: WormEnrichr library RNAi Phenotypes WormBase 2018
Set type: genes associated with a phenotype

Genes (27):
- dyci-1 (WD_REPEATS_REGION domain-containing protein)
- lis-1 (Lissencephaly-1 homolog)
- dlc-1 (Dynein light chain 1, cytoplasmic)
- par-5 (14-3-3 domain-containing protein;14-3-3-like protein 1)
- C32D5.11 (RING-type domain-containing protein)
- par-6 (Partitioning defective protein 6)
- cap-1 (F-actin-capping protein subunit alpha)
- unc-116 (Kinesin heavy chain)
- dnc-1 (Dynactin subunit 1;Dynein associated protein domain-containing protein)
- nud-1 (Nuclear migration protein nudC)
- lpin-1 (LNS2/PITP domain-containing protein)
- cap-2 (F-actin-capping protein subunit beta)
- dyrb-1 (Dynein light chain roadblock)
- ifo-1 (Intermediate Filament Organize)
- F49C12.12 (DUF1648 domain-containing protein;Ribonuclease kappa)
- par-3 (PDZ domain-containing protein;Partitioning defective protein 3)
- arp-11 (Actin-related protein 10)
- hpo-34 (Protein kinase domain-containing protein;ZM domain-containing protein)
- rfip-1 (FIP-RBD domain-containing protein)
- M117.3 (14-3-3 domain-containing protein)
- dhc-1 (Dynein heavy chain, cytoplasmic)
- F25H2.4 (MPN domain-containing protein)
- arp-1 (Actin)
- dylt-1 (DYnein Light chain (Tctex type))
- dnc-2 (putative dynactin subunit 2)
- ZC262.7 (Kinesin motor domain-containing protein)
- nud-2 (Protein nud-2)

Gene list: early endosome localization variant WBPhenotype:0002106
